Organism: Candida albicans SC5314
Source: Gene Ontology annotations
Aspect: biological process
Evidence codes: IBA biological aspect of ancestor; IEA electronic annotation; IMP mutant phenotype; ISO sequence orthology

Genes annotated directly (2):
- CDL1 (Cdl1p): acts upstream of or within, ISO PMID:19745116
- HST3 (NAD-dependent histone deacetylase): acts upstream of or within, IMP PMID:20601951

Genes annotated directly: acts upstream of or within, IEA (6):
RAD6, HTA3, POL2, HDA1, SMC2, EAF3

Genes annotated directly: involved in, IBA (7):
HIR3 EPL1 CAALFM_C114500CA CAALFM_C104180WA HTB1 CAALFM_C201570WA HPC2

Further genes annotated to more specific terms (106):
- ACT1 (actin)
- ADA2 (chromatin-binding transcription regulator)
- ARP4 (Arp4p)
- ARP5
- ARP8 (Arp8p)
- ASF1 (nucleosome assembly factor)
- ASH2 (Ash2p)
- BDF1 (chromatin-binding protein)
- BRE1 (E3 ubiquitin-protein ligase)
- CAALFM_C101590CA (DNA-directed RNA polymerase II subunit RPB2)
- CAALFM_C102940CA (uncharacterized protein)
- CAALFM_C103360WA (chromatin-remodeling ATPase)
- CAALFM_C104490WA (uncharacterized protein)
- CAALFM_C105750CA (uncharacterized protein)
- CAALFM_C107340WA (chromatin-remodeling ATPase)
- CAALFM_C204780WA (uncharacterized protein)
- CAALFM_C205510CA (uncharacterized protein)
- CAALFM_C208630CA (uncharacterized protein)
- CAALFM_C208720WA (uncharacterized protein)
- CAALFM_C209880CA (uncharacterized protein)
- CAALFM_C301210CA (uncharacterized protein)
- CAALFM_C301310WA (putative ATPase)
- CAALFM_C302760CA (uncharacterized protein)
- CAALFM_C304540CA (uncharacterized protein)
- CAALFM_C307630CA (uncharacterized protein)
- CAALFM_C400260WA (histone demethylase)
- CAALFM_C402570CA (uncharacterized protein)
- CAALFM_C402690WA (uncharacterized protein)
- CAALFM_C406450WA (uncharacterized protein)
- CAALFM_C407220CA (cohesin-loading factor complex subunit)
- CAALFM_C502780WA (uncharacterized protein)
- CAALFM_C504640CA (uncharacterized protein)
- CAALFM_C601590WA (uncharacterized protein)
- CAALFM_C601850WA (uncharacterized protein)
- CAALFM_C602310WA (deubiquitination module subunit)
- CAALFM_C602430WA (uncharacterized protein)
- CAALFM_C603950CA (uncharacterized protein)
- CAALFM_C700070CA (uncharacterized protein)
- CAALFM_CR00750CA
- CAC1
- CAC2 (Cac2p)
- CDC68 (chromatin-remodeling protein)
- CGA1
- CHL4 (Chl4p)
- CSE4 (centromeric DNA-binding histone H3-like protein)
- CSM1
- DOT1 (histone methyltransferase)
- DPB4 (DNA polymerase epsilon noncatalytic subunit)
- ESA1 (NuA4 histone acetyltransferase complex catalytic subunit)
- FUN30
- GCN5 (histone acetyltransferase)
- HAT1 (histone acetyltransferase catalytic subunit)
- HAT2 (Hat2p)
- HHF1 (histone)
- HHO1 (histone)
- HHT1 (Hht1p)
- HHT2 (histone)
- HHT21 (Hht21p)
- HIR1 (Hir1p)
- HIR2
- HMO1 (Hmo1p)
- HMT1 (protein-arginine omega-N methyltransferase)
- HOS1 (histone deacetylase)
- HOS2 (histone deacetylase)
- HSP90 (Hsp90 family chaperone)
- HST1 (histone deacetylase)
- HST2 (histone deacetylase)
- HTA1 (Hta1p)
- HTA2 (histone H2A)
- INO80
- ISW2 (DNA translocase)
- MCM2 (MCM DNA helicase complex subunit)
- NAP1 (histone chaperone)
- NHP6A (high-mobility group nucleosome-binding protein)
- ORC4 (origin recognition complex subunit 4)
- POB3 (FACT complex subunit)
- RPD3 (Rpd3p)
- RPD31 (histone deacetylase)
- RRP6 (exosome nuclease subunit)
- RRP8 (25S rRNA (adenine645-N1)-methyltransferase)
- RSC2
- RSC4
- RTT109 (H3 histone acetyltransferase)
- RVB1
- RVB2 (RuvB family ATP-dependent DNA helicase reptin)
- SAS3 (Sas3p)
- SCM3
- SET5
- SFH1
- SGO1 (Sgo1p)
- SIN3 (transcriptional regulator)
- SIR2 (Sir2p)
- SMC1 (cohesin subunit)
- SMC3 (cohesin subunit)
- SNF2 (SWI/SNF catalytic subunit)
- SNF5 (Snf5p)
- SPT4
- SPT5 (transcription elongation factor)
- SPT6 (chromatin-remodeling histone chaperone)
- STH1
- SWR1 (chromatin-remodeling protein)
- TAF14 (TATA-binding protein-associated factor)
- TRA1 (histone acetyltransferase)
- UME1 (Ume1p)
- YAF9 (Yaf9p)
- YDJ1 (type I HSP40 co-chaperone)

GO term: chromatin organization
The assembly or remodeling of chromatin composed of DNA complexed with histones, other associated proteins, and sometimes RNA.
Identifier: GO:0006325
Synonyms: chromatin organisation; establishment of chromatin architecture; establishment or maintenance of chromatin architecture
Parent terms: is a cellular component organization
Child terms with annotated genes: nucleosome assembly (8); DNA replication-dependent chromatin assembly (2); chromatin remodeling (102); CENP-A containing chromatin assembly (11); heterochromatin organization (45); chromatin looping (3); DNA replication-dependent chromatin disassembly (1); nucleolar chromatin organization (8)
